Microcebus rufus: curated Gene Ontology annotations
Source: UniProt-GOA
Evidence codes: ISS sequence or structural similarity

mitochondrial inner membrane (cellular component, GO:0005743)
- MT-CYB (Cytochrome b): located in, ISS
